lamina anlage
Drosophila melanogaster, Alliance of Genome Resources curated wild-type expression

A zone of proliferating neuroblasts that forms at mid third instar, at the lateral rim of the outer optic anlage. Descendants of these neuroblasts form the adult lamina.

Identifier: FBbt:00001939
Synonyms: larval lamina; lateral proliferation zone; lpo
Parent terms: is a anlage; is a anterior ectoderm derivative; part of embryonic/larval optic lobe
Child terms with annotated genes: lamina anlage glial cell (5); lamina furrow (11)

Genes expressed here (32):
- aop (anterior open): (third instar larval stage, immunohistochemistry) PMID:10079364
- bi (bifid): (third instar larval stage, RNA in situ) PMID:8325232
- bsh (brain-specific homeobox): (third instar larval stage, immunohistochemistry) PMID:23454478
- CycE (Cyclin E): (larval stage, immunohistochemistry) PMID:7588070
- dac (dachshund): (larval stage, immunohistochemistry) PMID:11182084; (third instar larval stage, immunohistochemistry) PMID:25501037; 1 more
- dally (division abnormally delayed): (third instar larval stage, RNA in situ) PMID:8582281; (third instar larval stage, in situ reporter) PMID:8582281
- dap (dacapo): (third instar larval stage, RNA in situ) PMID:10660675
- Delta (delta): (third instar larval stage, immunohistochemistry) PMID:21146517
- dock (dreadlocks): (third instar larval stage, immunohistochemistry) PMID:8646773
- dome (domeless): (late third instar larval stage, RNA in situ) PMID:21651897
- Egfr (Epidermal growth factor receptor): (third instar larval stage, immunohistochemistry) PMID:1730394
- fra (frazzled): (third instar larval stage, immunohistochemistry) PMID:17126316
- Fs(2)Ket (Female sterile (2) Ketel): (third instar larval stage, RNA in situ) PMID:24077308
- gcm (glial cells missing): (third instar larval stage, in situ reporter) PMID:16242405; (third instar larval stage, in situ reporter) PMID:15673571; 3 more
- gcm2 (gcm2): (third instar larval stage, RNA in situ) PMID:16242405
- GLS (Glutaminase): (third instar larval stage, RNA in situ) PMID:24077308
- hth (homothorax): (late third instar larval stage, immunohistochemistry) PMID:23454478
- Jheh2 (Juvenile hormone epoxide hydrolase 2): (third instar larval stage, RNA in situ) PMID:24077308
- klg (klingon): (third instar larval stage, RNA in situ) PMID:9043060
- l(1)sc (lethal of scute): (third instar larval stage, immunohistochemistry) PMID:25501037
- lama (lamina ancestor): (third instar larval stage, in situ reporter) PMID:16242405
- nerfin-1 (nervous fingers 1): (third instar larval stage, RNA in situ) PMID:11025227
- NetB (Netrin-B): (pupal stage P7, immunohistochemistry) PMID:22794263; (pupal stage P6, immunohistochemistry) PMID:22794263
- Nop56 (Nop56): (third instar larval stage, immunohistochemistry) PMID:24077308
- not (non-stop): (larval stage, in situ reporter) PMID:11182084; (larval stage, RNA in situ) PMID:11182084
- Ptp69D (Protein tyrosine phosphatase 69D): (third instar larval stage, immunohistochemistry) PMID:10230791
- Pura (Puratrophin-1-like): (third instar larval stage, RNA in situ) PMID:24077308
- Rich (RIC1 homolog): (pupal stage P5(ii), in situ reporter) PMID:21835342; (third instar larval stage, in situ reporter) PMID:21835342
- sli (slit): (third instar larval stage, immunohistochemistry) PMID:15525663
- tnc (tenectin): (third instar larval stage, RNA in situ) PMID:20152825
- Tom (Twin of m4): (third instar larval stage, RNA in situ) PMID:24077308
- Vdup1 (Vitamin D[[3]] up-regulated protein 1): (third instar larval stage, immunohistochemistry) PMID:18262515

Further genes annotated to more specific terms (10):
ase, bdl, Hs2st, Hsepi, Ntan1, Patj, pnt, repo, Stat92E, upd1
